Organism: Homo sapiens
Source: GenCC gene-disease validity submissions

Genes (1):
- ERCC5 (ERCC excision repair 5, endonuclease): limited (autosomal recessive, Ambry Genetics); strong (autosomal recessive, Labcorp Genetics (formerly Invitae)) PMID:1748277 PMID:9096355

Disease: cerebrooculofacioskeletal syndrome 3
Identifier: MONDO:0014696
